Organism: Mus musculus
Source: DIANA-TarBase v9

Targets supported by HITS-CLIP (1):
Stxbp3

Targets supported by HITS-CLIP, sRNA-Seq (5):
- Anp32e (acidic nuclear phosphoprotein 32 family member E)
- Ccdc47 (coiled-coil domain containing 47)
- Gosr2 (golgi SNAP receptor complex member 2)
- Lrp6 (low density lipoprotein receptor-related protein 6)
- Myc (Myc proto-oncogene, bHLH transcription factor)

Targets supported by qCLASH (1):
- Arl5a (ADP-ribosylation factor-like 5A)

microRNA: mmu-miR-672-5p
